Organism: Macaca mulatta
Source: Gene Ontology annotations
Aspect: biological process
Evidence codes: IBA biological aspect of ancestor; IEA electronic annotation

Genes annotated directly (2):
- TNFRSF1B (TNF receptor superfamily member 1B): involved in, IBA; IEA
- ADAM8 (ADAM metallopeptidase domain 8): involved in, IBA; IEA

Genes annotated directly: involved in, IEA (9):
ADRA2A, APOE, IFNG, IL1B, NRDC, PACSIN3, SNX33, SNX9, TNF

GO term: positive regulation of membrane protein ectodomain proteolysis
Any process that activates or increases the frequency, rate or extent of membrane protein ectodomain peptidolysis.
Identifier: GO:0051044
Synonyms: up regulation of membrane protein ectodomain proteolysis; up-regulation of membrane protein ectodomain proteolysis; upregulation of membrane protein ectodomain proteolysis
Parent terms: is a positive regulation of protein catabolic process; is a positive regulation of proteolysis; is a regulation of membrane protein ectodomain proteolysis
Regulates: positively regulates membrane protein ectodomain proteolysis
